Phenotype: Abnormal glomerular mesangium morphology
Species: Homo sapiens
Database: Human Phenotype Ontology gene annotations
Description: An abnormality of the mesangium, i.e., of the central part of the renal glomerulus between capillaries.
Identifier: HP:0001966
Synonyms: Abnormality glomerular mesangium morphology; Abnormality of the glomerular mesangium; Mesangial abnormality
Parent terms: is a Abnormal renal glomerulus morphology
Child terms with annotated genes: Diffuse mesangial sclerosis (42); Abnormal glomerular mesangial cellularity (9); Abnormal glomerular mesangial matrix morphology (1); Mesangial Immune complex deposition (1)

Genes with this phenotype in their diseases (1):
- FN1 (fibronectin 1): Fibronectin glomerulopathy (ORPHA:84090, very frequent)

Further genes annotated to more specific terms (50):
TRPC6 APOE SGPL1 NUP133 CFHR5 COL4A3 DGKE WT1 WDR73 YRDC NUP93 TP53RK DAAM2 GAPVD1 CD81 NUP37 NPHS2 ARHGAP24 ANLN CD2AP PLCE1 NUP205 NUP160 ADA NOP10
NUP107 KANK2 PTPRO COQ6 PAX2 NPHS1 ANKFY1 LAMB2 ACTN4 ARHGDIA AVIL SPRY2 COQ8B TBC1D8B INF2 COPA NUP85 LAMA5 MAGI2 CRB2 EMP2 MYO1E APOL1 OSGEP KIRREL1
